cerebral edema
Homo sapiens, Harmonizome dataset HPO Gene-Disease Associations

Link: http://compbio.charite.de/hpoweb/showterm?id=HP:0002181
Set type: phenotype
Association: gene-phenotype associations by mapping disease genes to disease phenotypes
Measurement: association by data aggregation

Genes (29):
NDUFS1, ASL, ACAD9, BCKDHA, NDUFAF5, ACADM, NDUFS4, NDUFAF1, FOXRED1, NDUFV2, NDUFAF2, NUBPL, RANBP2, NDUFAF3, NDUFB9, CPS1, NDUFS6, NDUFS3, NDUFA1, NDUFV1, NDUFB3, NDUFAF4, OTC, NDUFA11, DBT,
BCKDHB, SLC25A13, ASS1, NDUFS2
